ANAPC2
Homo sapiens, Enrichr library Enrichr Submissions TF-Gene Coocurrence

Set type: genes that most often occur with a transcription factor in gene lists submitted by users
Resource: http://amp.pharm.mssm.edu/Enrichr

Genes (299):
AAMP, AARS1, ABCA2, ABCB1, ABL1, ACAP3, ACLY, ACO2, ACTB, ACTG1, ACTN4, AGPAT2, AGRN, ALDOA, ANAPC5, AP2M1, ARFGAP1, ARGLU1, ARHGDIA, ARHGEF1, ARPC1B, ATAD3A, ATP5F1D, ATP6V0B, ATP6V0C,
ATP6V0D1, AURKB, BCAR1, BHLHE40, BRD2, BSG, CALR, CCNB1, CCT7, CD151, CD81, CDC16, CDC20, CDIPT, CDK9, CDKN1A, CELSR1, CFL1, CHD4, CHMP2A, CHTF18, CIAO3, CIC, CKB, CLCN7,
CLU, CNOT3, COLEC11, COPA, COPB2, COPE, COPS6, CPSF1, CRIP2, CTDP1, CTDSP2, CTSD, DCTN1, DCTN2, DDB1, DDOST, DDR2, DDX21, DDX39B, DDX41, DDX54, DDX56, DNPEP, DPP7, DPYSL2,
DRAP1, DYNC1H1, E4F1, EDF1, EEF2, EFTUD2, EGFL7, EGR1, EIF3B, EIF3G, EIF4A1, EIF4G1, EIF6, ELL, ENO1, EPHX1, EPN1, EPRS1, EWSR1, FAAP100, FANCA, FASN, FBXW5, FKBP8, FLNA,
FSCN1, FZR1, GAA, GAPDH, GARS1, GAS6, GNAI2, GNAS, GNB2, GPI, GPS1, GRINA, GRN, GTF2B, GTF3C5, GTPBP4, H2AX, HCFC1, HGS, HHAT, HNRNPM, HNRNPU, HOOK1, HOOK2, HSP90AB1,
HSPA5, HSPA8, HSPA9, HSPB1, INTS1, INTS11, IRF1, ITM2C, JUN, JUNB, KPNB1, LGALS1, LMNA, LONP1, LRIG1, LTBP4, LY6E, MAN1B1, MAP2K2, MAPK8IP3, MBD3, MCL1, MCM2, MCM4, MCM5,
MCM7, MED16, MIB2, MKNK2, MLF2, MRPL41, MRPS12, MRPS7, MVD, MYBBP1A, MYC, MYH9, NAPSA, NCOA3, NCOR2, NDOR1, NDUFS7, NDUFV1, NELFB, NEURL1, NISCH, NOC4L, NOL6, NOP56, NOTCH1,
NPDC1, NR5A1, NUCB1, NUDC, NUMA1, NUP62, P4HB, PABPC1, PABPN1, PCBP1, PCNA, PDPK1, PFKL, PFN1, PGD, PHB2, PIGQ, PIGU, PIM3, PKM, PKN1, PLEC, PLK1, PLXNB2, PNKP,
POLD1, POLR1B, POLR1G, POLR2A, POLR2D, POLR2E, POLR2L, POLRMT, PPP2R1A, PRKCSH, PRMT1, PRNP, PRPF19, PRPF31, PRPF8, PSAP, PSMA7, PSMB1, PSMB4, PSMB5, PSMC3, PSMC4, PSMC5, PSMD1, PSMD2,
PSMD3, PSMD4, PSMD7, PTPA, PUF60, PXDN, RABL6, RACK1, RANGAP1, RBCK1, RNASEH2A, RNH1, RPA1, RPL13, RPL18, RPL8, RPN1, RPS15, RPS2, RPS5, RPS9, RUVBL2, SARS1, SCRIB, SDF4,
SEC16A, SETD1A, SF1, SF3A2, SH3GLB2, SLC3A2, SMC4, SMG5, SNAPC4, SNRNP200, SNRNP70, SQSTM1, SRCAP, SREBF1, SRRM2, SRRT, SRSF11, SRSF2, SSNA1, STUB1, SUPT6H, SYMPK, TBCD, TBL3, TCIRG1,
TLN1, TONSL, TRAF2, TRAF3, TRIM28, TSC2, TSPAN4, TUBB, TUBB4B, U2AF2, UBA1, UBC, UBTF, UPF1, USP5, VARS1, VCP, VPS28, WDR18, WDR6, WDR74, XAB2, XRCC3, ZYX
